MAZ CH12LX MM9
Mus musculus (genes given as human orthologs), ChEA3, ENCODE ChIP-seq library

Content: genes bound by the factor in one ENCODE ChIP-seq experiment

Putative targets (1715):
SSRP1, ANO8, RAB1B, TMEM220, MPZL1, SLC39A14, FAHD2A, TUBGCP6, GGNBP1, JUNB, TMEM63A, RTKN2, MBP, ST7L, FHIP1B, KCNK5, ADAM2, CAMK1D, CARD11, RPS6KA4, TSC2, USB1, ZDHHC17, APLP2, EIF2B4,
INO80, NUB1, IER5, NTHL1, NHP2, UNKL, SETX, CTNND1, SLC38A12, GPR171, TAF1B, DPY19L4, MAD2L1BP, NRBP1, DOP1A, CKAP2L, NME6, RIPOR1, LMBRD2, VPS11, CNOT9, TMEM201, FRG1, IBA57, GPD1L,
RPL8, GTSE1, TAMALIN, CD28, LCP1, LSP1, FYTTD1, TRMT10C, NOC4L, ARAP1, MYZAP, TMEM45A, PLCG1, ATAT1, CLCN6, NUP188, MTMR14, PAMR1, POLR3H, CDK18, RALB, TTC27, NIT1, SUCO, C1QB,
TNFSF14, SCAP, CARS1, EXO1, ZBTB45, SNAPIN, CABYR, DCAF12, MYBBP1A, RNF122, TMCC1, DCLRE1B, HYI, INPPL1, SPG11, CCDC85B, TRPM4, BLOC1S5, CCDC134, CTSA, DTD2, AKAP3, AP2B1, PRKAA1, ARL2,
LNX2, COLGALT1, IARS1, RPS20, EMG1, CRIP1, SLC43A2, ARFGEF2, RNF141, EEF1D, ZBTB22, PTCD3, CYC1, ZCCHC7, INPP5E, RASAL3, SS18, XKR8, METRN, EXOC2, HMGN2, TCHP, HPSE, CCRL2, ERFE,
CHRNB4, DSTN, RPS10, MGA, VIM, TXNDC17, SRSF9, TNNI2, UIMC1, MIX23, RAB9A, HIRA, ABCD4, EBI3, TFE3, DARS2, SMUG1, RBM8A, PRRC2C, EXOSC1, RGS11, KIF3C, AP1S1, RNF41, ERCC6L,
FKBP8, ZDHHC13, POLR1B, SPATA13, UNC119B, HIGD1A, ZNHIT6, PRSS41, YIPF4, DBT, CNDP2, AMER3, BDP1, ENTPD5, MT2A, KRTCAP3, CD164, SLC9A8, MBTD1, VAMP3, HIGD2A, ALG8, AVL9, TBC1D16, CMC1,
SNAPC4, ADAMTS10, ACP6, UBA1, ATP8A1, RPRD1A, SHLD2, ZMYM2, TGOLN2, HELZ2, PSMC3, DXO, MARK2, GRB14, VMA21, PPP4C, ALDH4A1, G2E3, SQOR, UBQLN4, GLG1, HJURP, NMRK2, ZFAND3, CD38,
MYO1C, CHCHD7, WDR46, CSTF2, ABLIM3, VPS51, AAMP, EMP3, ZC4H2, AGK, PPP1CB, CRTC1, TMEM230, PRNP, TRIP13, KCMF1, OSBPL6, SEMA4C, DPF2, SDF2, PDHA1, TTC38, ZKSCAN1, AP1S3, ASB13,
EMC10, BET1, PHF8, OTULINL, ANKIB1, NDRG3, VDAC2, SLC8B1, ATP5F1D, WDR53, GTF2A1, UTP14A, PRPF38A, KIDINS220, NANS, DNLZ, OSBPL11, SEC31A, SLC38A10, RPL23, EEF2, AP3B1, HNRNPUL2, TMEM44, DTNA,
GPS1, RNGTT, IL2RB, ATG13, SLC16A2, EEPD1, MAGEH1, SLC20A1, PCGF3, PLD3, MOB3C, UBA52, OXCT1, YWHAH, VPS33A, WDFY2, CMAS, SLC9D1, NRDE2, UNC13A, PRAF2, VPS26C, UBXN1, HSPG2, TGFB3,
DDX20, SLC71A1, RHOB, NDE1, MTPN, NOSIP, CFL2, MRPS33, PBXIP1, CMSS1, KCNK10, GANAB, LPCAT4, EDC3, CLIC5, CLYBL, HEXA, RILPL1, ERAP1, B3GALT4, EHD2, EIF1, AADAT, PPP1R12A, CASS4,
MRTFA, JKAMP, DLAT, GPATCH4, CYFIP1, CDC50A, TMEM135, OAT, TPT1, FAM117A, BEND6, CEP131, ATP8B2, METTL15, ANO10, INTS9, RPP14, CIZ1, CAPRIN2, GPX4, RINL, TTBK2, EIF2D, PARP1, ZSWIM7,
BAMBI, ALKBH7, C1QBP, IMMP1L, PICK1, CNTNAP1, COPS7B, DNAJB1, NCBP2, STK38, PHF21A, PIGC, PHF6, POMT1, PITRM1, AGPAT2, UBTD1, PGAM5, TMEM192, ARHGAP35, SDHB, CEP41, DUS4L, TAX1BP3, HS1BP3,
ARAF, ETNK2, GFOD2, STX1A, AP2A2, MRPL14, TOMM34, ATP6V1G1, ANKRA2, TCIRG1, PRPS2, GMCL1, SLC25A16, THAP3, NSG2, PHC2, SRSF11, SPAG5, VHL, THOC2, ANKRD52, APEH, IL1RAP, DRC10, IFIT1,
AKR1A1, MTHFD1L, HID1, EEFSEC, RAB34, UBR1, CELF6, LTA, TMUB2, GPR174, COQ5, MARCHF2, RPL36AL, CCT4, ATAD1, G3BP1, HADHA, ZNF106, GTF2H2, CELF5, TEC, APBB3, TUBB3, ACOT13, PPIA,
LPCAT1, GLMN, COA4, ODF2, SEPTIN8, H2AZ2, TCN2, INKA1, TGDS, BARD1, CDCA2, SNRK, NRAP, MEIOB, PLK2, DCAF15, SLC25A4, PCIF1, CERS2, GTF2H1, CDC42BPG, PUS7L, FABP5, TOE1, SLC2A6,
UBE2L3, PRELID2, H2BP2, SHOC2, KBTBD4, DDIT4L, TANGO2, MYSM1, CRBN, PLEKHF1, MRPS17, STT3B, PPP2R1A, RCSD1, PRMT7, ERCC8, ATP6V1C1, ENC1, NHLRC3, TFRC, SLC25A17, KIF3A, LHX4, DGCR8, SIGMAR1,
SECISBP2, TM9SF4, OCIAD2, BCL10, NDUFB9, DUSP16, CLEC1A, ARCN1, ABCC5, ZSCAN21, PRMT2, SS18L1, CD79B, GBP2, COX7A2, SUSD2, IL6, ANKRD39, BUD13, SNX18, ATXN7, TCAIM, PLIN2, DHDDS, PARP11,
CERS4, ME2, MINDY1, MTBP, TET3, TMED9, TSPAN18, GOSR1, VPS16, RB1CC1, MEIS3, GPSM1, LYSMD4, PWP2, TYK2, DHPS, DCK, ACYP1, PRPF40B, CDKL1, CASP6, WNT11, SLC26A11, TXLNB, PIGK,
ASCC2, DTWD2, CDK4, ARMCX5, DAP, GIMAP7, ANGEL1, KANK3, ARL14EP, SNRNP27, SSBP4, AMZ2, CCDC62, ATP5MF, TAF8, SEC63, SCYL1, SLC30A9, MRPL42, SOCS2, SERGEF, SF3A3, THOC1, ATP6AP1, NOP56,
RPAIN, CCZ1, RPS8, EXOC3L1, SNHG5, NBAS, STBD1, TRMT11, TMEM42, ABI1, MRPL37, PHB2, PEX19, INTS12, EXOC6B, CIAO1, NGLY1, DHX35, QSOX1, USP22, SDR39U1, ANKRD44, CSGALNACT1, TGFBRAP1, NPRL2,
PGAP1, LDLRAP1, ACOT9, KMT5A, TCEAL8, LHFPL4, LIMS1, YES1, CACNA1G, UBE2H, MNDA, SIMC1, ATXN1L, ACOX1, SACK1D, CALCOCO1, CEP164, MYO1D, ATP5F1E, IGF2R, SLC27A4, FLNB, RNF34, YDJC, HDAC10,
RTN4, CUEDC1, SMAD5, ABL2, JOSD2, CWC15, DUSP23, ITGB1BP1, RUNX2, HMOX2, TXNL4B, TIMCC, CHST14, FMN2, SPATA7, ATXN7L1, SLC67A1, SKA1, ILF3, DALRD3, CDC42, TSR1, VPS53, S1PR2, NKIRAS2,
KLK4, SSNA1, ACSL3, MGAT5, SMARCD1, ZNG1A, ACSS2, NT5C, LLGL1, PDLIM1, PPA1, CCDC71, TMEM203, ARHGAP31, BBS7, CEP85, GGT7, RABIF, ABCB10, TMEM183A, AP1G1, GHDC, ATMIN, PRKACB, GTF3C2,
PITPNA, NOP9, SFXN5, CTU2, NDUFB8, PIK3C2A, KIF13B, HSP90AB1, RPL9, TKT, NAP1L2, DFFB, JAKMIP2, UBIAD1, TMEM140, NDUFA2, MTX3, PARP6, IDH2, DYNLRB1, COPS3, CC2D1A, CDC42EP3, VAX2, CGN,
ATRIP, PARG, PDLIM7, CRY2, SPEF2, ANAPC4, NOLC1, DCAF11, YRDC, PEX6, GIPC1, SEMA6B, ICAM1, DGKI, CUL5, PDP2, SERPINE1, SLC66A1, SAXO2, RIPOR2, RIBC1, HEATR5A, FA2H, NAT2, YIPF5,
NAA20, METTL6, SLC25A12, SWSAP1, ZFYVE21, TOP3B, PCSK7, HSPBP1, KLK8, PLEKHM3, CBR1, C1GALT1, CEP83, NDUFAF2, NBEAL2, DNAJC17, GABPB2, GPSM2, GNB1L, NOL10, SMIM14, TBP, TIPRL, SH3GLB2, PIM3,
DENND1C, EFNA4, SLC4A2, GSS, PRXL2A, ARV1, LUC7L2, PSD4, FBF1, DOLK, FAABTP, SFXN2, HNRNPLL, SIRT2, USP14, ACTR2, EXOC7, IGHMBP2, METTL23, CHEK2, PTDSS1, SIT1, MIEN1, POLG2, CSF1,
ZFP36, WBP1L, HSPA4L, AFAP1L2, YTHDF2, RBM18, BET1L, PARP4, SBF1, FBXO21, FECH, DDX51, MCM6, NFE2L2, CD52, SEMA7A, RBM45, COPA, TIMM44, KRIT1, NADSYN1, LIMD2, CRKL, POGK, DUSP11,
GEMIN7, EIF4G3, ATAD5, FAM107B, VAMP4, COMMD8, PLD4, UXT, RNU12, RO60, LLGL2, USP32, L1CAM, HSD17B7, PSTPIP2, ADPRS, SMIM8, RAD9B, KCNAB3, BYSL, COX7A1, DNAJC30, SYT17, BAZ2B, BRD9,
PLEKHB2, ANKRD16, CACFD1, MDM4, SOD2, SYNJ2, STRIP2, KLHL7, NCKIPSD, PCNA, PLGRKT, YEATS2, FXR2, PTGR3, ATXN1, ASCC3, TUBA4A, KLHDC3, CASP9, NUDT14, EME2, ADAMTSL5, CIAO3, TAF3, MAGED1,
MBD2, HTRA2, DNMT3B, ZBTB33, TIMM23, YME1L1, ABHD11, MCM4, ST8SIA4, ARMCX3, PNMA8B, FADS1, THAP7, LAMP2, UBR3, PTBP2, MARK4, MRPL10, CDADC1, PSMA4, SLC35F2, SLC48A1, TRIM56, TRIM31, TRAK2,
OGA, ALDH3A2, MAGEB3, ETV5, BUB1B, UBXN6, SDHA, CLIP1, DTX3, MILR1, RNF25, ATP5PF, MOSPD3, SERPINB9, ARHGAP25, PSD, DNPH1, LPP, CNOT6, NDUFS3, UQCRC1, CCND3, TFAM, TXN2, AGPS,
FAM50A, SBNO1, ZDHHC24, CRIPT, SIX1, CIAO2A, HDAC8, TXNDC16, MIER2, MRPL41, ZUP1, DHDH, DGKQ, RFLNB, ERICH1, RPL41, TSPAN4, RCAN1, DHCR24, PTTG1IP, KLHL38, GAS2L3, NDOR1, PIP5K1C, UGP2,
SCAPER, PTPRS, SNX4, COQ7, ATG12, TMEM127, ENPP1, CPSF2, HSPE1, DECR1, SLC31A1, FHOD1, PSMB6, GPATCH11, GM2A, IFRD2, RPUSD4, ARL6IP4, EXD2, SHC1, SLC2A4, TRIM33, KCNS1, PAK2, PLS1,
HAUS4, SMPD1, TMEM234, HAUS3, ARHGAP45, CFAP184, CLSTN3, DET1, CDKN1A, TLE6, SEC13, DHX36, TUT1, PSMD8, MFSD6, NDUFAF4, FBXL13, TVP23B, GMPS, EPN1, YWHAB, CHD7, POLE4, RMI2, PXMP2,
ATAD2, RANBP6, UBXN7, ATXN3, LYRM9, INTS5, RASAL2, EML2, OSBPL3, FUNDC2, NELFE, GPR146, ZMIZ1, ARIH2, NDUFAF3, FAM174A, BMI1, RGS14, GID4, KCNJ11, CDKN3, GALNT4, RPL5, KLHL36, DHRS11,
AUP1, GHITM, ITPRIPL1, ASRGL1, MFN2, P2RY2, RALGAPA2, CEACAM1, DCAF4, FNTA, ISYNA1, LY6D, ABCF2, RNPS1, SIK2, RASAL1, TNRC6A, ACBD6, FZD2, MSL3B, LRRIQ3, ATP6V0B, PISD, PYCR1, PDIA4,
CFDP1, NSUN5, YPEL4, POLR1H, ORC6, EXOC6, CMTR1, CPAP, MPZ, LASP1, UBE3B, ELMO1, PRDX1, DANCR, ZNF148, TSLIG3C, MSTO1, GLUL, MFN1, NIN, MORC3, RSL1D1, DNAAF4, IQCC, GOLGA4,
DIS3L2, IARS2, SUCLA2, CEP55, TRMU, NTPCR, PMPCA, BRF1, ACTR1B, TPMT, TRIB3, WIZ, FRMD5, EIF4ENIF1, HDGF, DMAP1, SPIN4, TULP3, CEP85L, CBARP, MRPS7, TIMM10B, BORA, CTPS1, RASA1,
SH3BGRL, CCDC15, EMC8, CDPF1, ADHFE1, ERMP1, UBXN2B, RPL6, CKMT1A, CCDC167, CLSPN, WDR74, ACER3, PDF, CD5, CSRNP2, ACAP1, SINHCAF, KIF5B, DHRS1, PRPSAP2, ANAPC5, MRPS30, CRK, MALL,
PPFIBP1, NAXE, PPIG, PHB1, TMEM101, N4BP2, TRIM28, AKAP8L, NUP155, UBE2T, WHR1, BAG5, TMEM14C, ARHGAP24, CDC37, NSL1, UBXN11, IL17RA, RABL3, NDUFB11, FLII, FSD1L, MTREX, PHYH, U2AF2,
POLR1E, ABCF3, PAQR5, NDUFS4, DCAF13, NECAP2, RBX1, SFRP2, POLA2, PIP5K1A, COL6A2, ST6GALNAC4, FKBP14, CSNK1G3, HAUS8, DYNC2I2, MALSU1, GOLGA5, RAB5C, FLCN, FBXW5, MAP3K1, PRKCI, VEZT, ASAP3,
USP2, HIBCH, HUS1, GNS, MX2, TRNT1, HDLBP, KANSL1L, TNRC6C, EBPL, SLC25A14, MDP1, ZBTB26, FCHO2, BBS9, PDRG1, GGCT, PDCD7, DHX32, GK5, FBXO38, GSTT2, C3AR1, FAM221A, THEM4,
CRIP2, ZNF394, CD274, ST6GAL1, SNX11, SP2, PPM1H, NME1, NXNL2, NANOS1, MGMT, LINS1, PAFAH1B2, PHKA2, WDR76, E2F7, AHCY, TATDN1, OCRL, TOMM70, F3, PRCP, TGFBR3, ARL4D, EID1,
CAGE1, NCAPH, TCF19, NDUFV2, TMEM175, ABCA5, SORCS2, LUC7L, ESD, HDDC2, HPS6, COQ8B, BABAM2, ANK3, SLC37A3, MARS1, RIOK1, ARHGEF9, SEC16B, NFYB, TAPBP, DAPK3, FPGT, TAPT1, DNAJC28,
DBP, SLC41A1, CUTA, RNPEP, GRAMD1B, PKP2, AKAP8, CLU, ANAPC13, RIN2, SNX12, NFRKB, PPME1, NEDD9, DROSHA, TNFAIP1, BTD, UAP1L1, KIF1C, PPDPF, POFUT1, PSTPIP1, CDIP1, DHX33, NGRN,
GAK, MED4, SLC6A8, ATP6V0A1, TESK2, FASTKD4, CCNO, TEF, CFLAR, CAPN7, MINDY3, PMPCB, SLC35G1, SNAPC5, COPS2, PAOX, CMTR2, EEF1G, MRPS18A, FKBP15, WDR59, FTO, FBXO44, MIF4GD, PUF60,
PIGQ, DIABLO, HIF1AN, RAD51C, LDB1, CYTH2, PRKAB2, U2SURP, MTRR, WDR91, SPAG7, IFNGR1, ARHGAP1, BID, NCAPG2, IRF8, ADK, FRA10AC1, CDCA7L, PITPNM1, CCNF, FCHO1, MSRB2, ATF6B, DTD1,
TINF2, NXN, FMNL2, CCNQP1, XPOT, CEP70, KHDRBS1, TNIP1, CWC27, PPP1R35, TWF2, STRN, AMACR, EML5, YWHAG, SMARCB1, FUZ, PAN2, ANXA6, SPSB3, NUCB1, PPARD, ARRDC2, PALB2, DDX46,
MIR212, H3-3A, ZBTB3, CC2D1B, MKNK1, RANGRF, ATP6V1C2, GPR107, RFC2, TMED3, KAT5, SF3B1, SLC10A3, AHSA2P, CFP, OSBPL7, AQP11, PLA2G15, MAP2K3, ATG14, VAMP2, PEPD, TBC1D20, ACTR10, ANTXR2,
FBXO47, FAM89B, COA8, FBXW8, MIEF2, PIGV, LIMD1, NUCLEOLIN, IK, FAF2, CDC16, CDC14A, BBOF1, MFHAS1, XRCC6, ARHGEF39, TBL3, EIF4E3, STAMBP, TMEM143, CXXC1, MBTPS1, TRIM27, ADORA2A, VTI1B,
HHEX, TBC1D19, PPIL3, TLCD5, NOS2, LSM2, IMPDH1, HSF1, DNAJC1, SYP, CLN6, FYN, CIMAP3, FBXO34, SERAC1, DDX59, ABHD14B, OGDHL, VPS37B, GTF2IRD2, RNF43, MAPK11, PIK3C2B, ENPP4, MARF1,
IBTK, PAIP2B, LCMT1, INTS6L, GPSM3, PNPLA7, ARFGAP2, VDAC1, NCEH1, MEPCE, SRRT, GAR1, PKMYT1, ACKR3, SMG6, LIMK2, CNKSR3, SMARCA4, PIGN, POLN, CIB1, DTX3L, MTG2, MSH5, PDSS1,
ZNRD2, ANKRD13D, PTPN6, STAT1, TAF15, RPS6KA5, CAPN5, SNHG7, PHF1, SRA1, SFSWAP, MGRN1, TXNL4A, MYADML2, MRPL44, IFIT2, DNAI3, TEX22, SLC1A5, GSKIP, NXPH3, LZTFL1, MRPL45, RAB31, ANP32E,
DDHD2, ADA, GCM2, NOTCH2, INSR, PTPN9, RGS9, ADGRG5, GTF2B, ARL8B, LXN, KDM4A, DMTF1, RAB18, IPO9, AGTRAP, MATN1, MAP4K1, ITCH, PTPRA, GOLGA3, TCOF1, ZFR2, SMG8, TAF9,
NECTIN1, SHPK, ITPKC, GPRASP3, USP6NL, XTBD1, SLC12A9, PPM1J, CLDN25, CLCC1, PLAC8, NEU1, VPS13C, GRIN2D, DCLK2, SEC23A, CAND2, DPP9, SORD, OGG1, PLCB2, WDR5B, HILPDA, STAM, SDHC,
SMYD2, GARIN5A, SESN3, TATDN3, ACTR3B, MINPP1, RPL7L1, UGGT1, DEPDC1B, RALGAPB, EFR3B, TM7SF2, FAM114A2, LMF1, ATP9B, HOXB4, LRATD2, BFAR, THOC3, PAICS, SLC35A3, MTCH1, ANKRD50, RNF135, CD83,
TMEM161B, LPAR6, CNIH4, NEK9, OLFML2B, RNF185, STK36, BRMS1L, ATP5F1A, SAAL1, POLR3G, ZKSCAN8, LIN9, SEPTIN6, TMCO6, PHF21B, RFNG, SLC52A3, HECA, MIR2861, RPS23, ITGAM, HLTF, UBASH3B, RRM2,
DIO1, DUT, AFAP1, ZBTB42, INO80C, SLAIN2, LYSMD2, ATIC, MRPL28, LSM3, GTF2H4, FASTKD3, ARG2, IDUA, ASB1, COPS6, G6PC3, CIRBP, MUL1, FOXO1, BTBD6, TIMP2, EIF1AX, ALKBH5, CHST12,
PSMD10, PRELID1, SELENOK, GADD45A, ELAC2, MKLN1, LACTB, TRAF2, PSME1, NCKAP5L, PIH1D1, IMP3, TSPYL3, ACADSB, RPL36, TMC8, ST13, NAA38, SEPHS1, L2HGDH, MRPL9, MIS18A, ZFAND4, SPTAN1, SMURF2,
MAP1LC3A, CDK5RAP3, HP1BP3, TUBB2A, MMP10, ZFAND2B, ETF1, MIEF1, LRRC32, FASTK, C1GALT1C1, ECHDC2, HSD3B7, TIMM17B, INAFM1, TSKU, ELMOD3, RAB23, ITPRIP, USP5, B4GALT3, INTS2, MVB12B, ZC3HC1, DTWD1,
ELP3, NSMCE3, KLF5, TMEM97, RPS6KC1, PSME3, PPM1E, HCN3, CTNNB1, FCHSD1, EMC6, PAQR8, GDE1, DUSP28, JMJD6, MIR3960, FDX1, CTTNBP2NL, TMEM242, DNAJC21, KRR1, SF3A1, TRAIP, MRPL58, PYROXD1,
SHISAL2B, METTL25, RAD9A, ACTL6B, YOD1, SLC45A3, ECT2L, FAM171B, PLPP5, ACSF3, ACY1, BTK, NAA35, PTPN3, BMP8A, SERHL, SNRNP70, CAMK4, DNASE1L1, MED10, BRI3BP, EZH2, TARS2, PDIK1L, UHRF2,
BPI, APRT, RECQL4, PAPSS1, AGO1, MYH9, MCCC1, NONO, ENKD1, PADI2, STXBP5L, USP4, ZEB2, SMOX, SIRAL2, SRRM2, KCNJ10, CASP3, PRND, SF3B2, GPRASP1, TEX10, FLT3, DUSP19, BUB3,
RPL31, ATOX1, NLN, TGFBR2, TERF2, RTF2, CCNG1, RPL27, ZMYM1, MRPS27, CORO1B, SMU1, DFFA, FADS6, PGAP6, DNAJB12, RAB10, MPP7, DCLK3, PARP10, DRC11, ENO4, RGCC, USF2, CCDC157,
FBXL6, EXOC5, ELK1, IRAG2, UTP15, DPP3, SPI1, TMEM87A, MRPL53, TCF12, ETS1, FBXO4, LIG3, PANK2, WAS, POLA1, TRDMT1, UBE2L6, CAPZA1, FLYWCH1, PLXNB1, COPG1, SPTLC1, IRGQ, SRPRA,
IMMT, UBE2D3, ZC3H14, ZFP64, DPH7, MAP4, RNASEK, GPR162, CSTB, SIDT2, TPRA1, SMARCD2, FAR1, ING5, SHMT1
